Organism: Homo sapiens
Source: miEAA, miRPathDB GO Biological process mature

microRNAs (4):
- hsa-miR-146a-5p
- hsa-miR-146b-5p
- hsa-miR-205-5p
- hsa-miR-34a-5p

microRNA set: cytokine secretion
